# Jacobsen Syndrome

Organism: Caenorhabditis elegans
Source: Alliance of Genome Resources disease annotations
Evidence codes: IEA electronic annotation

A chromosomal deletion syndrome that is characterized by growth retardation, psychomotor retardation, distinctive facial features, skeletal abnormalities, and isoimmune thrombocytopenia that has material basis in deletion of terminal chromosome 11q.

Associated genes (5):
- unc-76 (MitMem_reg domain-containing protein;UNC-76): implicated via orthology, IEA based on Unc-76 (Dme)
- zig-10 (Ig-like domain-containing protein): implicated via orthology, IEA based on Jam3 (Mmu)
- zig-2 (Zwei Ig domain protein zig-2): implicated via orthology, IEA based on Jam3 (Mmu)
- zig-3 (Zwei Ig domain protein zig-3): implicated via orthology, IEA based on Jam3 (Mmu)
- zig-4 (Zwei Ig domain protein zig-4): implicated via orthology, IEA based on Jam3 (Mmu)

Identifier: DOID:0111723
Synonyms: 11q23 deletion disorder; 11q deletion disorder; 11q deletion syndrome; 11q terminal deletion disorder; chromosome 11q deletion syndrome; Jacobsen distal 11q deletion syndrome
Parent terms: is a chromosomal deletion syndrome; is a thrombocytopenia
